Compound: PD224621
Species: Homo sapiens
Database: Probes & Drugs

Targets (5):
- PPO1: biochemical pActivity 5.68
- PPO2: biochemical pActivity 5.68
- PPO3: biochemical pActivity 5.68
- PPO4: biochemical pActivity 5.68
- PSMB8 (proteasome 20S subunit beta 8): covalent
